Organism: Xenopus laevis
Source: Alliance of Genome Resources disease annotations
Evidence codes: IEA electronic annotation

Associated genes (2):
- cox15.S (cytochrome c oxidase assembly homolog COX15 S homeolog): implicated via orthology, IEA based on COX15 (Hsa)
- cox15.L (cytochrome c oxidase assembly homolog COX15 L homeolog): implicated via orthology, IEA based on COX15 (Hsa)

Disease: mitochondrial complex IV deficiency nuclear type 6
A COX deficiency, infantile mitochondrial myopathy that has material basis in compound heterozygous mutation in the COX15 gene on chromosome 10q24.
Identifier: DOID:0080358
Synonyms: CEMCOX2; COX15-RELATED CONDITION; fatal infantile cardioencephalomyopathy due to cytochrome c oxidase deficiency 2; MC4DN6
Parent terms: is a COX deficiency, infantile mitochondrial myopathy; is a autosomal recessive disease
